Organism: Rattus norvegicus
Source: Gene Ontology annotations
Aspect: molecular function
Evidence codes: ISO sequence orthology

Genes annotated directly (1):
- Mrpl58 (mitochondrial ribosomal protein L58): enables, ISO

GO term: translation release factor activity, codon nonspecific
A translation release factor that is not specific to particular codons; binds to guanine nucleotides.
Identifier: GO:0016150
Parent terms: is a translation release factor activity
